Gene set: Chlorprothixene
Species: Homo sapiens
Database: Harmonizome dataset DrugBank Drug Targets
Link: http://www.drugbank.ca/drugs/DB01239
Set type: drug
Association: protein-drug associations by manual literature curation
Measurement: association by literature curation

Genes (12):
HRH1, HTR2C, DRD1, DRD3, CHRM1, CHRM5, CHRM2, HTR2A, HTR2B, CHRM4, DRD2, CHRM3
